# adult doublesex mtA TN2 (male) neuron

Organism: Drosophila melanogaster
Source: Alliance of Genome Resources curated wild-type expression

Doublesex-expressing neuron of the adult male that has its cell body in the anterior part of the metathoracic neuromere, on the ventral side.

Genes expressed here (1):
- dsx (doublesex): (adult stage, in situ reporter) PMID:20454565

Identifier: FBbt:00047378
Synonyms: doublesex-expressing metathoracic TN2 neuron A; dsx-mtA
Parent terms: is a metathoracic neuron; is a adult doublesex TN2 (male) neuron
